Organism: Homo sapiens
Source: Gene Ontology annotations
Aspect: biological process
Evidence codes: IDA direct assay; IEA electronic annotation; IGI genetic interaction; ISS sequence or structural similarity

Genes annotated directly (8):
- HRC (histidine rich calcium binding protein): involved in, IGI with UniProtKB:B9EIW1 PMID:24125847
- TGFB2 (transforming growth factor beta 2): involved in, IDA PMID:15896309
- NKX2-5 (NK2 homeobox 5): involved in, ISS; IEA
- GSK3A (glycogen synthase kinase 3 alpha): involved in, ISS; IEA
- ATP1A2 (ATPase Na+/K+ transporting subunit alpha 2): acts upstream of or within, ISS
- APLN (apelin): involved in, ISS; IEA
- ADRB1 (adrenoceptor beta 1): involved in, IEA
- APELA (apelin receptor early endogenous ligand): involved in, ISS

Further genes annotated to more specific terms (28):
TRPM4 ACE2 SCN3B UCN ATP2A2 EDN2 NMU EDN1 CHGA EDN3 ADM RYR2 PTPN1 NPPA ADRA1A HSP90AA1 ADM5 TPM1 AVPR1A RGS4 RGS2 SLC1A1 ADM2 GCH1 MIR1-1
TACR3 PDE4D KCNQ1

GO term: positive regulation of heart contraction
Any process that activates or increases the frequency, rate or extent of heart contraction.
Identifier: GO:0045823
Synonyms: positive regulation of cardiac contraction; up regulation of heart contraction; up-regulation of heart contraction; upregulation of heart contraction
Parent terms: is a regulation of heart contraction; is a positive regulation of blood circulation
Regulates: positively regulates heart contraction
Child terms with annotated genes: positive regulation of the force of heart contraction by chemical signal (1); positive regulation of heart rate (24); positive regulation of cardiac muscle contraction (9)
